Organism: Homo sapiens
Source: Probes & Drugs

Targets (11):
- ACHE (acetylcholinesterase (Yt blood group)): biochemical pActivity 4.42
- BCHE (butyrylcholinesterase): biochemical pActivity 7.8
- CHRM1 (cholinergic receptor muscarinic 1): biochemical pActivity 6.32
- CYP1A2 (cytochrome P450 family 1 subfamily A member 2): biochemical pActivity 4.4
- FFP: biochemical pActivity 4.1
- GGT1 (gamma-glutamyltransferase 1): biochemical pActivity 4.3
- GPRC6A (G protein-coupled receptor class C group 6 member A): agonist
- KDM4E (lysine demethylase 4E): biochemical pActivity 4.4
- LEF: biochemical pActivity 6.0
- SLC1A5 (solute carrier family 1 member 5): cellular pActivity 4.14
- SLC7A10 (solute carrier family 7 member 10): biochemical pActivity 5.02

Compound: SERINE
